Transcription factor: ZNF81 (zinc finger protein 81)
Species: Homo sapiens
Database: ChEA3 tissue library, innate immunity
Content: genes co-expressed with the factor in samples of this tissue

Co-expressed genes (299):
TUBB8P1 NT5C1B RPL7P21 IGHJ3P PHB1P15 RP11-347H15.3 PTP4A1P3 PMS2P11 TRBVA RP11-321E2.2 DYNLL1P4 RFPL2 RP11-627D16.2 GNAT3 RP11-655M14.14 RP11-98L12.2 RP4-758J24.4 GS1-388B5.6 BUB1P1 MYCLP2 AC091813.2 TRBJ2-6 PRY PRY2 OR7E21P
ASIC5 AL008723.1 AC000041.10 RFPL4AP6 ADAM18 RIMKLBP1 ATP5MC1P3 IGHV2-70 CES1P2 RP11-730B22.1 RP11-241F15.3 RP11-1036F1.1 IGKV2-29 IDSP1 SPDYE18 RP11-577H5.1 PCDHGB1 BANF1P3 AC004980.8 H2BC19P TUBA4B OR4F13P RP11-432M8.2 WDCP PHB1P6
RP11-432M8.5 RP11-52I18.1 SLC22A14 LCN8 DUX4L17 ADAM5 RPL21P120 AC002310.11 RP11-277P12.6 PALM2AKAP2 FAM209B AP003068.18 LRRC18 FAM182B AC009413.2 DUX4L26 RP11-254B13.4 RP11-181C21.4 G2E3 LINC00431 PLEKHG7 WNT16 FANCD2P2 CARF ZNF831
PEBP1P3 ZNF491 RP11-989E6.11 PLG RP3-337H4.6 PIDD1 USP28 BHMT TRBJ2-2P UMODL1 CNTNAP5 ARL17A NKIRAS1 IGKV3D-20 RP11-428G5.7 SLC22A2 CDC5L RP11-805L22.2 CTD-2623N2.3 AQP11 RP11-2J18.1 CPHL1P RPL7L1P10 TPI1P2 FAM209A
RPL9P25 THADA ELMOD2 SAXO2 FCRL3 P2RX6 ZKSCAN7 C1orf87 CTD-2545M3.6 DNM1P51 FAM185A CSNK1A1P1 TRMT61B RP11-1277A3.2 EMSY RP11-446E24.4 AGMO IGKV3-20 LEO1 LRRC37A9P MTND5P2 DGKG ASS1P1 TRIM17 UBE3B
BCRP2 CFAP52 SLC10A1 AOPEP IGKV2D-29 CNTRL RP11-274B21.1 RP11-274B21.13 RP11-809N15.3 HOATZ ZNF548 RIPOR2 LIPC ZCCHC9 NPB ANGPT2 CTF1 SPATA2P1 ACAD11 RFPL3S ENSAP2 FERP1 IGHVII-28-2 LINC01347 LRRC77P
CFTR CH17-264B6.4 SSX7 TTPA TRNT1 CDH9 PCDHGA1 HHIP SAMD7 TRBJ2-7 AP1M2 RP11-507M3.1 AC006335.11 RERG LNX2 PRKX BMS1P4 LRRC37A17P GGNBP1 PPIEL RP11-188C12.2 OXR1 TUBGCP4 GLE1 ZNF619
NUTM2B RP11-762H8.2 RP11-460N11.2 SYCP2 ZNF76 FNBP1P1 TMPRSS12 GNB5 CTD-2331H12.8 BPIFB1 ADPRM SP140 IGKJ2 MROH7-TTC4 PIGY CCN6 RTL10 TNFSF11 AC129492.1 ELP4 TAF1L RP11-294O2.1 EVPL MICU3 ZNF876P
RP13-198D9.4 FAM124B PIGHP1 AC010287.1 TMPRSS3 RP4-612C19.2 NAA80 TBPL1 P2RX5-TAX1BP3 ZNF614 OR8B2 ARL14EP EPHX2 CEP295 CDH12P2 RP11-313P13.4 CFAP206 NOX5 AC074019.2 RPL13AP7 RADIL CLMB MYO9A RP1-130L23.1 RPL7P41
IGHV3-21 LINC00933 RP11-216M21.1 ADAM28 FBXO16 C1QTNF9 MANEA WNT9A LCAT SLIRP-OT1 EPHX4 NDE1P2 CLEC4M IGHJ5 RP11-2I17.1 SDR42E2 CASP8 HERC2P3 SLC9B1 FTLP10 NAXD GDF5-AS1 RP11-17M15.2 L3HYPDH B3GNT4
AC006987.4 ATP5F1AP10 CHP2 LUZP1 RP5-1099D15.1 SLC25A32 DUX4 RIF1 SPATA21 RP11-270C12.3 AACS ZNF691 AC083899.1 ZNF717 TRHDE EEF1AKMT1 PMCHL1 RP11-460E7.8 FAM114A2 CDKN2AIP AL138479.3 RP1-274L7.4 RPL23AP65 SNAP29 TMPRSS11B
UTP25 VWC2 GPR4 ELAC1 RP11-231P20.6 AP1AR LMAN2L ZNF492 PXK PRMT9 ZNF106 MTND2P12 ZC3H10 ACOXL CLEC17A ZSCAN31 ALG6 TEX15 CTD-3006G17.2 ZNF235 SYCP1 TRIM69 GSTT4 APTX
